Organism: Mus musculus (genes given as human orthologs)
Source: Harmonizome dataset BioGPS Mouse Cell Type and Tissue Gene Expression Profiles
Set type: cell type or tissue
Association: gene-cell type or tissue associations by differential expression of gene across cell types and tissues
Measurement: gene expression by microarray

High expression (1642):
CHST9, GCNT4, TERB1, NKAIN3, LMAN1L, SLC35D4, H1-3, H1-1, BCL2L14, OR14J1, TMEM169, SCNN1B, IL9R, TBX1, CHRNA2, KLK3, ZNF846, CCDC73, ZDHHC23, FOXE3, DRD4, DRD3, BECN1, AKNAD1, IL20RA,
DUOX2, ZNF786, CLRN1, OR2V2, MAP3K12, STXBP5L, MGME1, KCNA6, OXGR1, OR10J1, NOG, CNPY1, RRP7A, NGF, NEK6, OR6C74, PAG1, GNG3, ACVR2A, SNRPB2, TRIM27, RAP1GAP2, ECM2, KIAA1143, ZNF536,
OR5AP2, GPR141, OR56B4, TLCD1, OR11G2, PIK3R4, OR2H1, RASEF, AGBL1, KRABD3, ZPLD1, ZNF408, OR5I1, GALNT3, WDR25, SNX19, TFCP2L1, OFCC1, ACAD8, CEBPD, DSPP, AMELX, FLT4, FEM1A, TSPEAR,
NDUFB2, DCHS2, NBEAL2, SPON2, ETV1, TMC8, ENTREP1, LRRC61, GTPBP8, OCSTAMP, COX15, TMEM72, H4C16, ZSCAN20, TRA2B, UBE2S, UBE2W, OR2W1, REN, ZNF235, PGAP1, PLD5, MORN3, NEU4, TLX1,
APTX, EFNA2, UCN2, HEXIM1, CCDC142, CCDC149, AMTN, GSX2, CRISP3, UNC13B, BHLHE23, USP27X, RAB13, RAB17, OR4C3, SUV39H2, PPP1R9A, NEK10, CCN6, EXO1, MAGEB18, OR1I1, ZSCAN5B, ESRRG, RPL41,
HTR7, KDELR1, RIT2, GJA8, ZNF583, SRY, OR10AD1, OR5H6, OR5H2, RAB42, SLFN12, ZFP28, TELO2, TAF6L, OR2AT4, AKR1E2, GDF10, CREB3L1, EGF, ITPRID1, MTFR1L, FURIN, GJD4, GPR139, MCMDC2,
SRGAP1, HNF1A, ATP6V1G3, FCAMR, OR8G5, ARMC9, KLHDC7A, OR6F1, STX19, EDARADD, TRPC7, GPR33, ARVCF, MCFD2, PSPN, OR10Q1, BLMH, TPO, FAM228A, ZNF676, TP73, OR8G1, PTGER1, KATNIP, RASSF10,
CCDC12, MYO3B, OR51I1, MRPS14, CLEC5A, TMTC3, OR10G7, CDC23, GJA5, OR7G3, XKRX, AMZ1, SULT1E1, OR1J4, TTC41P, RB1CC1, NCF2, OR52A5, KCNH3, PROKR1, TPD52, HMX3, CNTN5, BSND, ACP3,
FEM1B, LMX1B, OR51F2, NPY5R, MMP21, WFDC12, PKD1L1, CTPS2, ADRA1B, ALOX12, GPATCH2, TRIM63, ZNF316, RLN1, IFNA6, CACNA1E, ARHGEF37, MIEN1, ZNF454, NECTIN4, AMBN, POLR3H, EXOSC1, TNFRSF17, ZKSCAN8,
OPN1SW, HOXC9, PRH1, MSGN1, ATP2B4, WNT4, NPFFR2, OR10P1, HSD17B11, WDR75, ATXN2, MTNR1B, PNPLA8, FZD4, ATPSCKMT, LRRN4CL, MRNIP, STX7, FGF9, OR1Q1, S100A1, RNASEK, PALMD, TRIP11, MACF1,
OR2L2, S1PR3, FREY1, NNT, NKX1-1, P2RX7, HRH1, BMP8A, OSBPL9, ATG13, PLET1, KISS1R, PMM2, INSIG2, OR5P3, KIAA1549L, IQUB, AGTRAP, CRPPA, TLR3, MVB12A, PSEN1, VPS33B, RFX3, EDAR,
ETFBKMT, ATXN7L3B, MAP1A, TMEM161A, TBCK, OC90, CHST5, PIP4K2C, TDG, KCNN4, PTH2R, PCDH19, HSD17B13, CSPP1, ZNF567, MC1R, IQCJ, OSBPL2, MICB, PCDHB6, RPL10A, FLT3, ZNF787, OR4A47, JMJD4,
MTERF4, ST6GALNAC3, GPR152, NKD2, NUFIP1, CEP135, CXCL14, MAGEE2, NUDT4, ZNF558, AAGAB, RAB8A, ZFX, WDCP, DERL3, DPP9, CCNB3, ATP2A3, KEAP1, ITGA10, STAG1, GABPB2, EFNA4, HECTD1, MRPL48,
TSLIG1, SUCLG1, EIF2AK3, LMAN1, BCL6B, CLEC2D, ST14, GHSR, DDX23, DHX32, POMGNT1, GREM1, COG2, FAM120C, OR8H1, KDM2A, TMEM167A, IFT46, KCNJ11, PTGER3, PLCXD3, TMEM135, KLHL23, GPR155, DIPK1A,
PBX2, NOX3, WFIKKN1, SEPTIN14, MAP3K13, TEX2, EPO, SUSD1, UFC1, TAAR6, SERPINB6, PRSS22, CXXC4, ATP5MK, TMC1, STXBP6, CPNE8, ABL1, FZR1, PALS2, FMN1, ZSWIM5, VEGFA, CNOT4, CDC14A,
MUC19, IL21, BRCC3, CALHM5, KIAA1191, WDR27, RPGR, HSPBAP1, FBXL4, OR56B1, ACSL5, OR4D2, NATD1, LY6H, SHISA6, TEX28, ZBTB43, CAPN8, OR6B3, OCA2, SCCPDH, CBLB, LRRTM4, CWH43, ALPI,
C1orf185, INPP4A, SKA1, CITED4, POMT1, OR7A5, PEX11G, PIP, TAAR9, CHRNA9, MTCP1, CFAP44, LOC100505841, PHF2, CLEC4G, TNNI3K, OR5D14, RINT1, SLC6A16, OR2AK2, EHF, CST6, CST5, ERICH6, MRPS21,
SERPIND1, BLTP3A, SQLE, NDUFAF4, CLCNKB, ATP6V0D2, ACSM2A, LPO, FANCD2OS, OR6B2, TMEM52B, DEF8, CTIF, DHRS2, NR4A3, NMUR1, CLVS2, SNTG1, DEMA1, PBX4, CHML, TTLL8, ZFAT, TDRD6, USP50,
SFTPB, CA6, MYOM3, ASPG, UMOD, GSX1, NHEJ1, LRRTM1, IZUMO3, FGF20, XPNPEP2, RTKN2, BPIFA2, FRAS1, STAR, MAGEB1, ZBTB17, TRIM66, ZSWIM2, NPHP4, AXDND1, CATSPERG, TLR8, PRRT3, SLC12A8,
LOC730159, GLIPR1L1, OR52M1, LGSN, LOC102723545, DPCD, ATP4A, SLC25A2, IQCF1, MIPEP, DNAAF1, CLDN16, YIPF4, SPATA4, CSN3, CAPN11, HAO1, SYCE3, SPATA22, CATSPERB, ATP1B4, ELP4, SHBG, CATSPER3, GP1BB,
PYCR1, FAM170B, HS3ST3A1, DHODH, SSTR1, MLANA, FAM219A, B3GAT2, TAS1R2, ANKRD55, PDE12, SPOCK2, PAPOLB, ZSWIM9, LRRC52, OR13F1, UGT2B17, TTC23, ZFYVE1, PIGV, DNAAF11, CMTM2, CD200R1L, PKIB, TMEM214,
GRM4, OR5M3, C1orf216, TSSK3, CABP4, L3MBTL4, EDA, TCEA1, PCDH11X, CCSER1, GK2, EBAG9, NGFR, RNASE10, NKD1, CDC42BPA, PRKN, ERCC6, PRR15L, OTX2-AS1, ZFP1, GUCA1B, CACNG8, GDNF, TTC24,
BRAF, AMACR, GDF11, CRB1, ANKRD26, TRIM55, COX8C, BRIP1, SPMIP7, DEUP1, MRPL32, B3GALT6, MEF2A, PSENEN, PDE6C, IRX2, MAP6D1, CDC42EP2, GTF3C3, MEA1, RBM41, TMEM88, TRIM62, HEXB, TRAIP,
TSGA10, CETN1, FDPS, CCIN, PAPSS1, TPPP2, OR7A17, PELI3, SSUH2, HTR1B, CMAS, OR1S1, ENTHD1, OR52I2, IL13RA2, TIPRL, VKORC1L1, BRMS1, COMMD2, SPZ1, THYN1, SLC35B1, IL31, ANKRD42, SIL1,
SEC16A, PON2, TPP2, GLT6D1, OR5D16, TRPM8, PNOC, BGLAP, SPX, ADRB1, CFAP54, CXCL11, SRPRA, SCO1, IFT88, RTL1, OR4K5, OR6X1, LRRC69, YIPF3, RWDD3, SDK2, SLC7A14, SIMC1, HOXC5,
RASAL2, GNGT1, MED29, SETDB2, ZNF605, ARID3C, OR4A5, TMEM70, TACR1, CPSF2, MMP20, FAR2, PIK3C2B, C19orf18, JTB, HHAT, ZFYVE19, SCAMP3, C4orf33, FAM163B, CZIB, BET1L, SNX33, PPP1R26, H4C11,
HTR2A, ETV6, MYDGF, SLC38A2, CEP89, IFRD1, FOXC1, CLEC12B, NTN5, CATSPER1, RAD9B, HAS1, CSF2, LAYN, SNAPC5, DCSTAMP, FXYD3, IKBKG, POU2AF2, ATXN7L3, SEL1L, LRRC63, DCLRE1B, RABAC1, RAB1B,
PSMC5, OR1J1, SCYL3, XRCC3, ASCL1, OSBP, SAAL1, MLH3, SLC3A2, STON2, ADGRL3, SPINDOC, GRM8, GPHB5, HPDL, CDH8, PHF12, NSUN7, TMEM209, TMEM115, HSPB9, ANKAR, CLASRP, STK38L, PTCHD3,
BOLL, MED11, SERTAD2, CACNA1I, MRGPRX2, BOLA1, DPP3, PAX2, CCDC62, KBTBD12, HTR1A, SLC35A5, TBPL2, COQ10B, SLC46A3, B3GAT3, MAEA, SSMEM1, MICU3, DCST1, OR4A15, LVRN, VPS36, TMEM94, CHMP2A,
ZNF354B, SLIT2, CLPTM1L, TCF20, KANSL3, CYSLTR2, ARL1, TAAR8, UBR3, C1D, SAP130, FKBP2, AASDH, NOSIP, SP9, HDLBP, TIPE1, TEN1, UBE3C, COLQ, TXNDC17, EI24, SRP72, POP5, RPRD2,
SIM1, TSPAN3, PDE3B, TRPM7, DGKD, SLC45A1, HERC1, MEIOB, FAM47A, ACSS2, SPINT1, SLC37A1, SLC38A11, BDKRB2, CHRNA3, LRIT2, DCAF10, ROBO3, ZNF768, GNRHR, KIF17, EVA1C, TRIP4, ACSS1, BTNL9,
PFDN5, ZNF526, IGBP1, TBC1D22B, TXNL4B, OR6C68, ZNF438, PI15, ZBTB14, ZFP2, ZNF516, TMEM186, B4GALT7, METTL1, RNASEL, HPS6, PTPN3, WDR41, ELF5, ORC3, PTRHD1, ECHDC1, PRKCSH, URAD, PEF1,
TCEANC, FN3K, SOFU1, NAAA, TNS3, DDX42, RAB5A, DCDC2C, ZAN, ZNF565, CYB561D2, RPN2, SLC22A13, NDST3, OR51B4, ZNF287, SNAI3, NKAPL, YIPF5, ATF7, CRP, OLFML2A, ADCK1, KRT76, NDRG3,
SLC35A2, ZFYVE9, ZNF189, GRPEL1, DNAJC3, ZNF395, ZNF8, TSGA13, ACSS3, CD164, LAMP3, CNTNAP5, C17orf100, USO1, PCDHB5, ABCC12, OR5P2, FIBP, NEO1, FAN1, PGCKA1, CRACR2B, MED24, UCP2, CCDC125,
AVPR1B, KIF12, IL5RA, ITGA2, UBXN2B, SPATA9, KCNJ2, ARHGAP26, NUCB2, LOXL4, ADGRF1, GABRG1, CHSY3, EDN1, DNMT3A, MCM9, P4HA1, MYO3A, FHIP2B, GTF2F2, SPIRE1, CCL17, FOXD3, RNF215, ZNF14,
OR5M11, PNMT, COLEC10, HSBP1L1, SYT12, LRRC49, SERPINA12, SLC25A46, SPATA45, TRPV1, FAF2, SUPT7L, ZNF175, LOC100505478, MEI4, TICRR, CADPS2, RBM6, IL2, COL20A1, PDLIM1, METTL3, NCR1, TMEM129, NFE2L3,
POLA2, USP4, GALNTL6, PPP3R2, MRPL30, GRID2, CDK5RAP3, GCSAM, TUSC3, CLEC4A, NEU3, DSG2, MAMSTR, GPR132, ACTL9, IRS1, SYP, PRB1, NFATC4, OR6C1, TMEM116, PIM3, ZNF324, MYRFL, GABRR1,
SLC7A10, OR10A5, ORM2, SLC2A9, ANGPTL3, OLR1, FZD9, ZBTB7C, PCSK9, KLHDC1, SPATA19, OR13G1, CDIP1, GNE, TOM1L2, GATD3, AQP12A, DHH, MUC13, TNFRSF25, UBQLNL, APOF, G0S2, GPR50, MMP1,
APOL2, NOS2, DUOXA2, CCDC160, SPNS3, INPP5E, INPP5J, CHIA, TMEM210, HIGD1B, ALDH8A1, TP53TG5, DGLUCY, SLC37A2, PTK6, C8orf74, OR4C13, BAAT, SIGLEC1, TM4SF20, DMGDH, GIP, CARS1, KLF17, ATP13A5,
SAXO1, GGT5, PCDHB11, TMEM236, C9, ASIC4, OR2F2, PROZ, PDC, GPR34, CPS1, MRPS5, MROH2B, H1-8, DNAJA1, HRH2, MPO, CYSLTR1, HMGCS2, NUDT17, ZIC5, CCDC172, PRND, OPN1MW, FOXK1,
TSLP, CIMIP2C, DPY19L4, SLC22A16, SERPINE3, CLCA4, SLC22A7, SLC9A7, MAGIX, FNDC11, C2CD2, NKX2-1, YIPF6, PTPN20, MBD3L1, EID3, OR52A1, NAALADL2, ZNF182, ITLN1, CACNG4, DBX2, LKAAEAR1, IL27, OR4E2,
ARFGAP3, GCC1, LATS1, FGL1, CDKN2AIP, ZNF442, TEKTL1, DUSP12, BMAL2, ACRV1, YRDC, GLB1L3, NTN1, ERCC5, NFKBIB, CLEC18B, PDE6H, OR7C1, NME8, ITPKB, LMX1A, LOC100652824, H2BW2, ZNF658, BLOC1S3,
CBY1, TNFRSF10B, TRAF3IP2, KPNA6, UGT2A3, CILP, SEC23B, SYT6, CLEC4F, TAF1, ZNF777, TMEM42, HOXB1, CLCN7, C2CD4B, EGLN2, CABLES1, OR4C45, DXO, SAG, COPE, SMS, TCN2, CPSF7, CDCA8,
DEDD2, GPR151, TESC, EIF4E1B, ARV1, CCDC112, PMFBP1, EIF2B3, ZNF7, ZC3H11D, GDF2, TENT2, OR1N1, LHX4, DEXI, SCML4, AGRP, BHLHE41, SLC16A1, RFX6, SIGIRR, TEX9, COG1, RFTN2, ZNF43,
EXOC7, MC2R, TSIX, MYBL1, ASXL2, SCN4A, CCR10, CCDC171, MFSD11, TMPRSS11F, COX16, SLC22A6, CCL20, INHBE, EIF2A, CELF5, P2RX4, MYO15A, C2CD3, SLTM, PDILT, WNT10B, GPR157, ARID2, CDC26,
MED18, QRFPR, TM2D1, KLRC2, PHLDA1, HSF2, GINS2, LRRC57, PTGER2, IZUMO1R, TMPRSS2, MNAT1, MAGEA1, CLDN10, GPR63, PKD1L2, SRP68, PPM1N, IQGAP2, DENND2B, NLRP1, HPX, CCR4, BIK, RETSAT,
DHX40, SLX4, CDH23, ANGEL2, LETM2, HDGFL3, NEK4, DAAM2, NEUROG3, BCORL1, ADAM1B, PRELID3A, FASTKD2, GADD45A, ZNF688, TMPRSS15, MEIOC, ERVFRD-1, SPRTN, LNX1, LRRC55, RNF222, OR4N5, AMY2A, ENPP7,
NLRP3, GCSH, VPS4B, PNP, COL12A1, ANKK1, SLIRP, IFNA4, CCDC54, NLGN3, ZFYVE16, MUS81, OR3A1, RPUSD2, CASP12, H3-3A, ACKR3, BHLHA15, RALGAPA2, OR2D3, VAMP8, ALDH7A1, ATP5MG, DACH2, AGBL4,
SNORC, IL25, SLC26A1, TRIM67, EMX1, STKLD1, SLCO6A1, SLC16A14, ITGB1BP1, DLX6, PAXBP1, CPD, POU2F3, ADARB2, RFX4, GPR142, IFNK, RBFA, ABTB1, IFT27, ETNK2, FCHO1, FGF10, UTP11, GOLPH3,
PKD2L2, INTS8, STK39, SGK1, RNF181, BBOX1, TMPRSS9, TRPM5, CSNK2A2, ZIM2, CRNN, OR2T4, FUCA1, PFKL, DNAJC14, MDM4, ODR4, TXNDC16, OR9I1, CHD5, IL10, AGBL3, HCRTR2, BHLHA9, NEIL2,
OR10G3, RER1, LMNTD1, YIF1A, SP7, BARX1, TADA3, KCNH5, NME7, RPE65, NTMT2, ZPR1, RRP8, FBXO48, MEIS1, ZGRF1, SIKE1, CPVL, OTOF, PAXX, SRRM2, GPR21, NPAS3, ARL6IP6, OR10X1,
CHRNA5, KLRA1P, SFTPC, DYNLT2, ODF2L, PRDM15, EARS2, SPATA24, PABPC5, TMA16, ALPG, KRR1, TOP3B, RLIG1, TRABD, IL3, ZNF12, LOC152586, UFSP2, SERP1, TBL2, TNFSF4, PLCZ1, PLPP4, OR2M3,
SKIC2, MICAL2, IFNG, HGF, KLK1, RO60, PRSS50, LRRD1, SYT7, PRSS46P, HTR3B, OR4N2, YIPF1, BTC, MBD6, MPDU1, GLRA3, FAM114A2, CPN2, CNTN3, NYX, PRSS23, OR51S1, MIPOL1, SUMF2,
IGF2BP3, ZIM3, DNAH7, DLL4, GNB4, ABCB11, LRRC72, TMEM225, SERPINA5, RNASE9, SMIM20, LTV1, SEBOX, ANKRD7, TCEAL9, PLEKHM1, RGS13, TBCCD1, LMNTD2, UBE2G1, ABCC8, ULK3, OR5AK2, ITGBL1, ENGASE,
MAGEA4, SENP6, PLD1, KDELR3, CFAP97D1, CCNH, GRK4, GFPT1, IFT20, ST8SIA1, ADAM3A, DNASE2B, PAX3, COBL, TCP11L1, FOXK2, SPTLC2, SMAD1, IMMP1L, NPHS2, ZNF444, ZMAT2, OR2D2, DNAJB7, CD226,
COQ4, CLCA1, ATG101, JOSD1, NIPAL2, RNF4, CLINT1, CIC, MTARC2, KLHL27, MOCS2, FOXD2, BLTP2, HRH4, SETD3, GDPD1, TMEM52, CATSPERT, ADCY1, NALCN, LHX9, CCAR2, GAS2, PI4K2A, FMO4,
DDHD2, GPR61, POU4F2, ABHD11, BBLN, DCAF12L2, KCNB2, KIF7, NELL1, ZSWIM4, DENND5B, FNDC7, BNIPL, STARD3, MAP7, SERPINI2, TSLIG3B, AKR1C4, ERF, HFM1, TMEM140, PTPDC1, SEC61A1, PPP5C, FAM81B,
C11orf91, ADPRH, DIS3L2, GPR37, FANCE, GBGT1, IMPG2, SPTLC1, DQX1, RAB23, TBX22, ZNF729, CCDC126, CDH18, PARVB, SIRT5, GABRA6, SRP54, PROK1, VWA7, H1-4, MYNN, ARFRP1, KRTAP5-1, DCST2,
OR8B12, CDKN2C, MRI1, DNAJB12, TRIM7, CLXN, MYLIP, TECRL, FKBP6, CARF, STX5, OR8A1, HPS1, ORMDL2, SEC24A, DSEL, LYG1, RNF146, TMED9, GRIK1, F9, RRBP1, LRRC2, ST3GAL4, RBMY1A1,
TRPC6, RING1, PDHB, SYCP1, LBX1, TMED2, JAZF1, SLC15A1, CELSR2, ISX, JHY, OR7G1, A3GALT2, GALNTL5, ATP6AP2, NFKBIL1, PLAAT5, CPB1, TEX38, DNAH5, TMEM175, FTHL17, CNTFR, SERPINI1, CA12,
WDR38, ZFC3H1, HEMK2, EYA2, PRIMA1, CRLF1, SNX30, MARF1, AAMP, ZC3H10, CCDC9, PLLP, XBP1, LIF, GMNC, KIR3DL2, PDS5A, HTR1F, LIPH, GALNT17, CD300A, FREM3, SESN2, TMBIM4, TMEM101,
CEP290, FAM151B, KCMF1, BEST1, HPSE, TMEM202, MRPL53, AGFG2, SPMAP2, ARHGEF33, SLC5A3, STON1, ZC2HC1B, TPD52L2, PBDC1, TKTL1, TSPAN11, RAPGEF3, SPMIP3, C16orf46, ODF1, SLC6A12, SPATA3, H4C1, IGFALS,
LRRIQ3, SATL1, GAB3, NANS, SCP2D1, CYP2B6, NOS3, PSMA8, SLC34A3, HOXD13, ASCL3, FXYD2, SPDEF, ACTMAP, SP5, ADH4, TRPV6, TRAT1, REL, SCNN1G, CRISP1, TRIM10, SLC16A13, PTPRM, NXPE4,
AKR1D1, IAPP, RUNX2, C6orf118, ARHGAP19, ABO, ZNF449, LIFR, PIRT, CLDN17, RANBP3L, OR2Z1, AASS, SLC15A5, TSPYL3, IMMP2L, ZNF329, MAGEA5P, UPK3A, NKX6-3, SPATC1, PSTPIP2, FUCA2, ZNF726, PRR16,
LYPLA1, HERC5, OXTR, PTPN14, F2RL2, MAP10, B3GALT2, SLC12A2, RGS20, SPATA33, CCDC42, ANXA13, C6orf89, EML6, SCYL1, GGH, CATSPERZ, VIPR1, PQBP1, LYPD4, PCDHB12, MAGEB5, SPINK2, FCGR3A, DYNLRB1,
TRAPPC8, GARIN1A, SHANK1, CCL28, DNAAF6, RFNG, ACTR8, LOC100130301, TANK, STK36, H2BC6, TNP2, SOX3, IL5, CWF19L2, POU3F2, PHKG1

Gene list: thyroid
A two-lobed endocrine gland found in all vertebrates, located in front of and on either side of the trachea in humans, and producing various hormones, such as triiodothyronine and calcitonin. (BRENDA Tissue and Enzyme Source Ontology, BTO_0001379)
